GO term: NAD+ biosynthetic process
Species: Dictyostelium discoideum
Database: Gene Ontology annotations
Description: The chemical reactions and pathways resulting in the formation of nicotinamide adenine dinucleotide (NAD+), a coenzyme that interconverts with its reduced form, NADH, in many redox and catabolic reactions. NAD+ is derived from various sources including vitamin B3.
Identifier: GO:0009435
Synonyms: NAD (oxidized) biosynthesis; NAD (oxidized) biosynthetic process; NAD (reduced) biosynthesis; NAD (reduced) biosynthetic process; NAD anabolism; NAD biosynthesis
Parent terms: is a purine nucleotide biosynthetic process; is a nicotinamide nucleotide biosynthetic process; is a NAD+ metabolic process
Child terms with annotated genes: 'de novo' NAD+ biosynthetic process from L-tryptophan (4); NAD+ biosynthetic process via the salvage pathway (2)
Aspect: biological process
Evidence codes: IBA biological aspect of ancestor; IEA electronic annotation; ISS sequence or structural similarity

Genes annotated directly (2):
- qprt (nicotinate-nucleotide diphosphorylase): acts upstream of or within, ISS | involved in, IEA; IBA
- haao (3-hydroxyanthranilate 3,4-dioxygenase): acts upstream of or within, ISS | involved in, IEA

Genes annotated directly: involved in, IEA (4):
- nadsyn1 (NAD+ synthase)
- kynu (L-kynurenine hydrolase)
- kmo (kynurenine 3-hydroxylase)
- naprt (nicotinate phosphoribosyltransferase-like protein)

Further genes annotated to more specific terms (1):
DDB_G0288757
